Organism: Macaca mulatta
Source: Gene Ontology annotations
Aspect: molecular function
Evidence codes: IBA biological aspect of ancestor; IEA electronic annotation

Genes annotated directly (1):
- NAT10 (N-acetyltransferase 10): enables, IBA; IEA

GO term: mRNA cytidine N-acetyltransferase activity
Catalysis of the reaction: a cytidine in mRNA + acetyl-CoA + ATP + H2O = ADP + an N(4)-acetylcytidine in mRNA + CoA + H+ + phosphate.
Identifier: GO:0106162
Parent terms: is a N-acetyltransferase activity; is a catalytic activity, acting on a nucleic acid
